Relations of Homo sapiens GMNC in curated interaction databases, through Pathway Commons

GMNC interacts with CCNE1 (IntAct/BioGRID) [PMID 32296183].